# HOXA13 (homeobox A13)

Organism: Homo sapiens
Source: ChIP-Atlas target genes
Method: ChIP-seq peaks within 1 kb of the transcription start site, averaged over public experiments; at most 1,000 genes are listed

Genes ranked by mean peak score (1000):
MTRNR2L2 MTRNR2L8 SNRPB2 MTRNR2L9 ALKBH3 RGPD2 RGPD1 MTRNR2L10 METTL2A MTRNR2L6 TPRKB LEMD3 SPATC1L MRPL3 TIGD1 EIF4E2 HEATR5A C1orf74 RPF1 KDM3A LYNX1-SLURP2 LYNX1 PIK3R3 HECTD1 STAT1
PC SDHAF3 DYNLRB2 VTA1 NMBR MTRNR2L1 FANCL CCAR2 RPS7 MOB4 ARL14EP TSSC4 SPOP RBSN POLR2J3 HSPE1-MOB4 HSPE1 HSPD1 RANBP3 IMPACT ZNF286A MED23 COX16 BRMS1L POLR2M
THAP5 KLF11 DNAJB9 AATF KAT6A GTF3C3 RAB5IF DUS3L LZTFL1 RABGGTA PPP1R3C PEX3 CCDC88A ADAT2 OXA1L DTD2 CDC16 TINF2 ANKRD36C PRKRA PJVK PTPRS HDAC4 TPK1 NPAS4
E2F6 SCAND1 MFF DDX1 PET117 KAT14 IRF9 KLHL20 RBM28 LRIF1 ARL6IP1 SCFD1 RWDD1 ZNF268 MRPL45 IDH3B DDX18 WDR74 MINDY3 SEC14L1 ATP5F1E STAT3 MTMR9 FOXN2 FEM1C
IFT70A C10orf88 CYP20A1 CPPED1 NHEJ1 EFCAB13 POLE4 CSNK2A1 TOMM22 SGF29 NFKBIA ZNF391 HERPUD1 AIP YKT6 SNX17 RPS20 EIF2B4 FKBP1A ZSCAN12 OPA1 SDR39U1 NANP LONP1 CATSPERD
ARHGAP5 SLC5A6 ATRAID TRMO MRPL17 MLLT1 DDOST CCDC86 TEX14 SRP54 RAD51C PSMC1 UBE2Q1 THUMPD3 KATNA1 GSPT1 GCFC2 EIF5A2 OLA1 XRCC5 CMTR2 CENPA VARS2 UBLCP1 GPATCH2L
STPG2 GPR155 EXO1 ZNF84 H2AX TRMT6 MCM8 WDR11 TRMT10C NBPF1 HIF1AN NOL11 HNMT EIF2B3 CSKMT C11orf98 SEC24C PSMD7 TRPC4AP NDUFS7 ZNF497 ZKSCAN2 SURF6 OSER1 HBS1L
SRP19 SELENOH MTX2 LAMP1 IPO4 ASNSD1 ASDURF ANKAR SF3B5 NDUFAF5 ESF1 TRIB1 SGO2 PIGO STX16 TCEA2 CHCHD5 CCDC150 ZNF846 AP5S1 MFAP3 FAM114A2 ALG10B ZNF202 TUBGCP3
PCK2 NRL THOC5 STAU1 ZNF8 UCKL1 CANT1 SLC35F5 RTF2 ETV4 UQCC1 SPRTN SNAI1 RMND1 METTL2B EXOC8 ATRN DCPH1 TMEM222 NCOA5 MAPK8IP3 TUFM SH2B1 PSMF1 DHX8
USP17L5 USP17L30 USP17L29 USP17L28 USP17L27 USP17L26 USP17L25 USP17L24 MRPL44 LUC7L DHX9 ZNF180 PNPT1 OARD1 NFYA MAGEF1 MRPS18A ANKEF1 SPNS1 LOC100287896 LIPT2 MAP2K7 CHMP2B ZNF549 TBPL1
PUM2 ZNF26 ICE2 DSN1 COPS7B ZNF341 TPM1 PIP4K2B MTRF1L IGF2R ATR ADPRS PSMA6 NUF2 DDX56 ZNF669 RSAD1 L2HGDH DPP3 DMAC2L CCNT2 BOD1L1 TBCD DHRS4L2 STRN3
SFSWAP DARS1 CTDP1 CD320 BIRC6 AP4S1 ZCWPW2 TTC14 GGA2 CALM1 AZI2 WDR36 STK25 RNF43 POR COPS7A KIFC1 JPT1 COQ8A SUPT16H SMIM13 HEMK2 MCAT KAT5 GDI2
SLC25A21 RNF130 NME6 ANKRD36B YTHDC1 TCFL5 PKP4 NUBP1 METTL9 CASC3 ZNF805 ZC3H6 RPL31 RANBP2 PHF1 MTERF1 HEXD GLS2 UBE2F TRMT61B INTS1 GINS3 DNAJB2 CRNKL1 CFAP61
CAPN10 STARD3NL KDSR ANAPC11 ALYREF AGGF1 TOB1 MRPS23 GTF2IRD2B DNAJC25-GNG10 DNAJC25 THBS4 ST3GAL3 RMDN2 PCMTD2 MYO1B MTX3 MRPS5 MRPL38 MPV17 C5orf63 BICD2 ATIC TXNDC11 SCLY
PHOSPHO2 NUP153 NUCLEOLIN GINS1 ARB2A CRADD CFAP210 ULK4 NSUN5 G2E3 FRA10AC1 ERLEC1 CX3CL1 ASB3 TOP1 SNRNP200 MARCHF7 HPCAL1 EIF4A1 COPS4 XKR9 WASL TMEM242 RPF2 RPE
RCOR3 LACTB2 KDM8 ANXA4 AAK1 UTP4 TBC1D13 RBM45 PDIA4 IMMT EPB41L5 DERPC CHTF8 CCN2 ABCA3 USP34 MAPK14 LRRC37A3 ANKRD36 SREBF2 RGL2 PIP4P1 ERCC5 ZNHIT2 TFRC
PRICKLE4 MTRNR2L3 FRS3 CWC22 CTNNB1 CLP1 CCDC90B BSCL2 UGGT1 CLTC TMCO1 RPL27 NGDN MAP1LC3B FBXO31 ZNF337 ZCCHC3 WTAP SPG7 SOD2 PPP6R1 MRPS10 USP14 PSME4 ACYP2
ZNF285 WASHC2C SLC25A36 MRPL33 ERLIN2 DCAF11 COPS8 AAR2 LUC7L2 LARP1 KCTD5 HSP90AA1 HNRNPA3 FMC1-LUC7L2 FMC1 ENGASE DYNC2I1 BCL7B ARFGAP3 TMEM208 SLC30A6 MVB12A FBXL9P KRR1 CWC25
APMAP SRSF2 SRFBP1 PLK3 MFSD11 CUL3 ZCCHC4 KPNA2 IFNGR1 HELB EZH1 EXOSC6 CAMTA1 ANO10 ABHD5 PTMA NFAT5 MRPL16 KDM4D EIF2S2 CWC15 CSTF1 CCS CCDC87 BIRC5
AURKA ABCF1 TTLL12 TAOK2 OST4 MANBAL HDAC2 CEP295 ZNF420 RPS6KC1 PABPN1 MRPS26 LDAH ESCO1 DENND6A AP1G2 AARS2 WDR35 VPS16 USP37 TMEM106B PCED1A DRAP1 CNOT9 CARS1
C11orf68 TAF1C RSPH3 PGRMC2 NAGK MGAT1 GOPC ESYT2 DRG2 DNAJC14 CHCHD2 UQCC4 BZW1 AMZ2 TTC13 TSGA10 SAYSD1 PTPN4 OVCA2 NOL7 MBIP LOC112694756 CDC73 CBX1 C2orf15
ADSL ZNF184 YES1 SACM1L DIDO1 COPS9 CHFR ADAM17 ZNF23 YWHAB USP10 TFG TCAIM SRSF1 SOS1 PHF20 P4HB FLOT1 EXOC1 ZC3H8 TRAM2 TIMM13 TIGD6 SPOPL SLC35H1
SF3B6 RNF24 RAB3GAP2 MZT1 HMGXB3 HDDC2 FANCA SACK1D FAM228B EPM2A CCDC34 BORA ATG16L1 VGLL3 TTLL1 SLC9A8 SLC41A3 RNF103 RAMAC RAE1 MRPL53 GPR39 GPCPD1 PEX39 ALG1L1P
ZCCHC7 UNC50 TTPAL TTC9C TRIM37 PDF HNRNPUL2 G6PC3 DGAT1 COA5 CDK5RAP1 AURKAIP1 UBFD1 TBP SLBP RNPS1 PSMB1 POLR2C NOC3L NEURL2 MEX3C KCTD18 HEXIM1 FNIP1 EXD1
EARS2 CTSA CHP1 C1orf53 YWHAQ TAF8 SUPT7L SMARCD2 SLC4A1AP RRP36 REV3L ZNF300 ZNF266 TFB2M POT1 GFOD1 CNST CBLL1 UTP3 FAM220A FAM13B DHRS4 CIAO2B CHMP4A CES2
ZMYM4 ZBTB45 SLX1B SLX1A RABL2B RABIF HAAO FEZ2 DBI CEP135 CCZ1B C2orf76 BOLA2B BOLA2-SMG1P6 BOLA2 ATXN7L2 SPAG16 SIK2 PMS2 MTHFS MAPT CTR9 AIMP2 ABCC6 ZNF18
TM7SF3 SEC61A2 PTPN2 POLR3D PGAM5 PAK1IP1 KIF3B HS1BP3 HIBCH DCXR C6orf52 C12orf57 TMEM170A SRSF3 RAD54L2 NFYC NBN KIZ GFM1 FBXL19 CCNJ ASB1 AFTPH ADI1 ZNF438
UTP23 TRPM7 TRIM28 ORC4 MBD5 HERPUD2 ENO1 CEP131 C6orf89 C18orf21 ATAD2B ZSCAN9 ZNF512 TM9SF1 RPIA PRDX1 POFUT1 PLAGL2 MIOS QTMAN CTU1 CNEP1R1 CCDC15 ACSF3 TMSB10
SLC39A13 SIRT4 RPA2 RER1 PTS PSMD9 PLD3 NDUFV3 MORN1 HPD H3-3B GID8 FAM227B FAM133B ELMOD2 EIF1B EBAG9 DTWD1 ZNG1B C19orf47 ARMC5 ANKRD31 FAABTP PPARD NABP1
GNB2 EPN1 EIPR1 DNAJC10 DCP1A CZIB CDK4 AHI1 TAF7 SULT1A4 SULT1A3 SPTSSA SOCS7 SIKE1 SECISBP2 RETSAT PRKAB1 NUS1 NT5DC1 MEMO1 HUS1 FBRS COMMD9 CCDC7 VAMP4
VAC14 TASOR SRP9 SEPTIN9 SEC61A1 RNMT NARF METTL21A MERTK MIMS1 EIF4ENIF1 CUL7 COMMD2 CCDC71 ZDHHC21 STRN NR1D2 NKIRAS1 METTL5 INO80C GFPT1 FZD5 FUS FAF1 BOLA3
ATP5MC3 ABCB6 TMEM216 TMA16 TAF3 SUMO2 RPP40 RNF103-CHMP3 RMND5A NFE2L2 MYLIP MRTFB MMADHC M6PR KLRG1 JRKL FAM110A DIAPH1 CCDC82 CCDC107 ZSWIM3 TSC2 THUMPD1 TACO1 RAB18
PNPO NTHL1 MCOLN1 GTF2H2C_2 GTF2H2C GSTA4 DYNLL2 DUS2 DLD DDX28 ACOT8 TTC32 TMEM71 TMEM198 SHLD1 RAB4A PHF20L1 KIF22 FMNL3 EIF1 DMAP1 DHRS12 CHPF ZC3H18 VMAC
TRAK2 STRADB SLC9B1 PRPF6 PIKFYVE PALB2 NDUFA11 NDST2 HTRA2 DCTN5 CLCN7 CFL2 CDKN2AIP CALM2 BCL2L11 ASXL1 AQR ADNP ZNF221 WDR43 TRDMT1 TP53I3 SCAP PMS1 ORMDL1
NAE1 MIEN1 ELOVL2 CEBPZ C1QL1 BECN1 ZNF274 ZNF2 ZFR ZC3HC1 UQCC2 TIGD2 SOWAHC SNRPE SEPTIN10 PGBD2 NUDT15 NRBF2 MYBL2 MTHFSD GOT2 EEF1E1 EDC4 CSRNP2 COA3
CNTD1 CIPC C7orf25 LIAT1 AKAP11 UBE2J2 TTC31 TOB2 TMEM18 STX18 SRBD1 RAD9A PRMT5 POGK NR1H2 NOL10 LAPTM4A CNNM3 CFAP410 CCDC142 C1QBP ZBTB4 ZBTB12 SNX29 RETREG2
POLR2A PLD6 NAV2 LSM11 HMGN3 EEA1 COCH CNPPD1 CCNI ASPSCR1 ZNF770 ZNF333 UTP18 TAF1B STRADA RPL23 POLR3B PLA2G15 PARL PARK7 NXF1 NOP58 NDUFA10 MBTD1 KANSL3
HMGA1 DUSP28 DIXDC1 COQ2 ANKMY1 WAC VPS29 VAPB SSRP1 SRCAP SNF8 SCAPER RPUSD4 RNF146 RAD9B PPP1R21 MTPN MRPL24 MBNL2 LUZP6 LOC730183 SIRAL1 EXOSC3 CREM CAAP1
ZBTB9 YJU2 UBE4A SMG9 RRP15 RIPK1 PSMD14 PRELID2 NUP93 MAPRE1 KRTAP2-3 KLHL18 KIF9 GOLGA5 EFHC1 COX7A2 CEBPA B3GAT3 ADAT1 RHOT2 RBM12 PPP3CC NUP188 MDM4 GOLGA3
GNPNAT1 DOLK CPNE1 CCDC83 ATRIP AQP11 ALDH16A1 VPS25 TNRC6A RPL5 RIF1 RABGEF1 MRPS33 MAZ KPNB1 FOSL2 EXOC2 CYCS ATAT1 ASB6 AP3S2 ZNF653 ZNF593 ZNF501 ZFP1
